microRNA set: dTMP catabolic process (GO:0046074)
Species: Mus musculus
Database: miEAA, GO Annotations indirect mature

microRNAs (1):
- mmu-miR-124-3p
